Gene set: dgcr6
Organism: Homo sapiens
Source: Harmonizome dataset GeneRIF Biological Term Annotations
Set type: biological term
Association: gene-biological term associations from literature-supported statements describing functions of genes
Measurement: association by literature curation
DiGeorge syndrome critical region gene 6. DiGeorge syndrome, and more widely, the CATCH 22 syndrome, are associated with microdeletions in chromosomal region 22q11.2. The product of this gene shares homology with the Drosophila melanogaster gonadal protein, which participates in gonadal and germ cell development, and with the gamma-1 subunit of human laminin. This gene is a candidate for involvement in DiGeorge syndrome pathology and in schizophrenia. [provided by RefSeq, Nov 2008] (NCBI Entrez Gene Database, 8214)

Genes (3):
- DGCR6L (DiGeorge syndrome critical region gene 6 like)
- DGCR6 (DiGeorge syndrome critical region gene 6)
- GABBR1 (gamma-aminobutyric acid type B receptor subunit 1)
